Phenotype: sensitive to magnesium chloride and sodium dodecyl sulfate (part 1 of 3)
Species: Schizosaccharomyces pombe
Database: PomBase single-locus phenotype annotations
Description: A phenotype observed in the vegetative growth phase of the life cycle in which cells show increased sensitivity to a combination of magnesium chloride and sodium dodecyl sulfate. Cells stop growing (and may die) at concentrations of magnesium chloride and sodium dodecyl sulfate that allow wild type cells to grow.
Identifier: FYPO:0009088
Synonyms: hypersensitive to magnesium chloride and SDS; hypersensitive to magnesium chloride and sodium dodecyl sulfate; sensitive to magnesium chloride and SDS; sensitive to magnesium chloride and SDS during vegetative growth; sensitive to magnesium chloride and SDS in combination; sensitive to magnesium chloride and sodium dodecyl sulfate during vegetative growth
Parent terms: is a increased sensitivity to chemical during vegetative growth

Genes whose perturbation gives this phenotype (1302):
- aar2: aar2delta (deletion, cell growth assay) PMID:37787768
- abc3: abc3delta (deletion, cell growth assay) PMID:37787768
- abo1: abo1delta (deletion, cell growth assay) PMID:37787768
- abp2: abp2delta (deletion, cell growth assay) PMID:37787768
- abz2: abz2delta (deletion, cell growth assay) PMID:37787768
- aca1: aca1delta (deletion, cell growth assay) PMID:37787768
- acb1: acb1delta (deletion, cell growth assay) PMID:37787768
- ace2: ace2delta (deletion, cell growth assay) PMID:37787768
- acl1: acl1delta (deletion, cell growth assay) PMID:37787768
- acp1 (F-actin-capping protein alpha subunit): acp1delta (deletion, cell growth assay) PMID:37787768
- acp2: acp2delta (deletion, cell growth assay) PMID:37787768
- ade10: ade10delta (deletion, cell growth assay) PMID:37787768
- ade2: ade2delta (deletion, cell growth assay) PMID:37787768
- ade3: ade3delta (deletion, cell growth assay) PMID:37787768
- ade4: ade4delta (deletion, cell growth assay) PMID:37787768
- ade5: ade5delta (deletion, cell growth assay) PMID:37787768
- ade7: ade7delta (deletion, cell growth assay) PMID:37787768
- ade8: ade8delta (deletion, cell growth assay) PMID:37787768
- adh1: adh1delta (deletion, cell growth assay) PMID:37787768
- adh4: adh4delta (deletion, cell growth assay) PMID:37787768
- adn2: adn2delta (deletion, cell growth assay) PMID:37787768
- ado1: ado1delta (deletion, cell growth assay) PMID:37787768
- agl1 (maltose alpha-glucosidase Agl1): agl1delta (deletion, cell growth assay) PMID:37787768
- agn1: agn1delta (deletion, cell growth assay) PMID:37787768
- ago1: ago1delta (deletion, cell growth assay) PMID:37787768
- aim22 (lipoate-protein ligase A): aim22delta (deletion, cell growth assay) PMID:37787768
- ain1 (alpha-actinin): ain1delta (deletion, cell growth assay) PMID:37787768
- air1: air1delta (deletion, cell growth assay) PMID:37787768
- alg10: alg10delta (deletion, cell growth assay) PMID:37787768
- alg14: alg14delta (deletion, cell growth assay) PMID:37787768
- alg3: alg3delta (deletion, cell growth assay) PMID:37787768
- alg5: alg5delta (deletion, cell growth assay) PMID:37787768
- alg6: alg6delta (deletion, cell growth assay) PMID:37787768
- alg8: alg8delta (deletion, cell growth assay) PMID:37787768
- alm1: alm1delta (deletion, cell growth assay) PMID:37787768
- alp14: alp14delta (deletion, cell growth assay) PMID:37787768
- alp31: alp31delta (deletion, cell growth assay) PMID:37787768
- alp7: alp7delta (deletion, cell growth assay) PMID:37787768
- alt1 (alanine aminotransferase Alt1): alt1delta (deletion, cell growth assay) PMID:37787768
- aly1: aly1delta (deletion, cell growth assay) PMID:37787768
- aly3: aly3delta (deletion, cell growth assay) PMID:37787768
- amo1: amo1delta (deletion, cell growth assay) PMID:37787768
- amt3: amt3delta (deletion, cell growth assay) PMID:37787768
- ani1: ani1delta (deletion, cell growth assay) PMID:37787768
- ank1: ank1delta (deletion, cell growth assay) PMID:37787768
- apc14: apc14delta (deletion, cell growth assay) PMID:37787768
- apl2: apl2delta (deletion, cell growth assay) PMID:37787768
- apl4: apl4delta (deletion, cell growth assay) PMID:37787768
- apl5: apl5delta (deletion, cell growth assay) PMID:37787768
- apm3: apm3delta (deletion, cell growth assay) PMID:37787768
- apm4: apm4delta (deletion, cell growth assay) PMID:37787768
- apn2: apn2delta (deletion, cell growth assay) PMID:37787768
- apq12: apq12delta (deletion, cell growth assay) PMID:37787768
- aps2: aps2delta (deletion, cell growth assay) PMID:37787768
- aps3: aps3delta (deletion, cell growth assay) PMID:37787768
- arb1: arb1delta (deletion, cell growth assay) PMID:37787768
- arb2: arb2delta (deletion, cell growth assay) PMID:37787768
- are2: are2delta (deletion, cell growth assay) PMID:37787768
- arf6: arf6delta (deletion, cell growth assay) PMID:37787768
- arg11: arg11delta (deletion, cell growth assay) PMID:37787768
- arg4 (arginine specific carbamoyl-phosphate synthase Arg4): arg4delta (deletion, cell growth assay) PMID:37787768
- arg6: arg6delta (deletion, cell growth assay) PMID:37787768
- arp1: arp1delta (deletion, cell growth assay) PMID:37787768
- arp5: arp5delta (deletion, cell growth assay) PMID:37787768
- arp6 (Swr1 actin-like protein Arp6): arp6delta (deletion, cell growth assay) PMID:37787768
- arp8: arp8delta (deletion, cell growth assay) PMID:37787768
- art1: art1delta (deletion, cell growth assay) PMID:37787768
- arv1 (Arv1-like family protein Arv1): arv1delta (deletion, cell growth assay) PMID:37787768
- asc1: asc1delta (deletion, cell growth assay) PMID:37787768
- ase1: ase1delta (deletion, cell growth assay) PMID:37787768
- ash2: ash2delta (deletion, cell growth assay) PMID:37787768
- ask1: ask1delta (deletion, cell growth assay) PMID:37787768
- asl1 (O-glucosyl hydrolase Asl1): asl1delta (deletion, cell growth assay) PMID:37787768
- asp1: asp1delta (deletion, cell growth assay) PMID:37787768
- atb2: atb2delta (deletion, cell growth assay) PMID:37787768
- atf1: atf1delta (deletion, cell growth assay) PMID:37787768
- atg15: atg15delta (deletion, cell growth assay) PMID:37787768
- atg24: atg24delta (deletion, cell growth assay) PMID:37787768
- atg4: atg4delta (deletion, cell growth assay) PMID:37787768
- atg44: atg44delta (deletion, cell growth assay) PMID:37787768
- ath1 (ataxin-2-like protein): ath1delta (deletion, cell growth assay) PMID:37787768
- atp10 (F1-F0 ATPase assembly protein): atp10delta (deletion, cell growth assay) PMID:37787768
- atp12 (F1-ATPase chaperone Atp12): atp12delta (deletion, cell growth assay) PMID:37787768
- atp15: atp15delta (deletion, cell growth assay) PMID:37787768
- atp16: atp16delta (deletion, cell growth assay) PMID:37787768
- atp17: atp17delta (deletion, cell growth assay) PMID:37787768
- atp23: atp23delta (deletion, cell growth assay) PMID:37787768
- atp25: atp25delta (deletion, cell growth assay) PMID:37787768
- atp7: atp7delta (deletion, cell growth assay) PMID:37787768
- ats1 (RCC domain-containing protein Ats1): ats1delta (deletion, cell growth assay) PMID:37787768
- aut12: mon1delta (deletion, cell growth assay) PMID:37787768
- bag101: bag101delta (deletion, cell growth assay) PMID:37787768
- bag102: bag102delta (deletion, cell growth assay) PMID:37787768
- bch1: bch1delta (deletion, cell growth assay) PMID:37787768
- bcs1: bcs1delta (deletion, cell growth assay) PMID:37787768
- bdf2: bdf2delta (deletion, cell growth assay) PMID:37787768
- bio2: bio2delta (deletion, cell growth assay) PMID:37787768
- bor1 (HC03 family inorganic anion exchanger): bor1delta (deletion, cell growth assay) PMID:37787768
- bot1: bot1delta (deletion, cell growth assay) PMID:37787768
- brl2: brl2delta (deletion, cell growth assay) PMID:37787768
- bro1: bro1delta (deletion, cell growth assay) PMID:37787768
- bsd1: bsd1delta (deletion, cell growth assay) PMID:37787768
- bsu1: bsu1delta (deletion, cell growth assay) PMID:37787768
- btb2: btb2delta (deletion, cell growth assay) PMID:37787768
- btf3: btf3delta (deletion, cell growth assay) PMID:37787768
- bud20: bud20delta (deletion, cell growth assay) PMID:37787768
- bud6: bud6delta (deletion, cell growth assay) PMID:37787768
- bxi1: bxi1delta (deletion, cell growth assay) PMID:37787768
- caa1: caa1delta (deletion, cell growth assay) PMID:37787768
- caf1: caf1delta (deletion, cell growth assay) PMID:37787768
- cam2: cam2delta (deletion, cell growth assay) PMID:37787768
- cap1: cap1delta (deletion, cell growth assay) PMID:37787768
- car1: car1delta (deletion, cell growth assay) PMID:37787768
- cat1: cat1delta (deletion, cell growth assay) PMID:37787768
- cay1 (cactin): cay1delta (deletion, cell growth assay) PMID:37787768
- cbf11: cbf11delta (deletion, cell growth assay) PMID:37787768
- cbp8: cbp8delta (deletion, cell growth assay) PMID:37787768
- cch1: cch1delta (deletion, cell growth assay) PMID:37787768
- ccq1: ccq1delta (deletion, cell growth assay) PMID:37787768
- cdc73: cdc73delta (deletion, cell growth assay) PMID:37787768
- cdt2: cdt2delta (deletion, cell growth assay) PMID:37787768
- cfr1: cfr1delta (deletion, cell growth assay) PMID:37787768
- cgi121: cgi121delta (deletion, cell growth assay) PMID:37787768
- cgs2: cgs2delta (deletion, cell growth assay) PMID:37787768
- chl1: chl1delta (deletion, cell growth assay) PMID:37787768
- cho1: cho1delta (deletion, cell growth assay) PMID:37787768
- cho2: cho2delta (deletion, cell growth assay) PMID:37787768
- chp2 (heterochromatin (HP1) family chromodomain protein Chp2): chp2delta (deletion, cell growth assay) PMID:37787768
- chr4 (SEL1/TPR repeat protein1, 3-beta-glucan synthase regulatory factor Chf3/Chr4): chr4delta (deletion, cell growth assay) PMID:37787768
- chs2: chs2delta (deletion, cell growth assay) PMID:37787768
- cid12 (poly(A) polymerase Cid12): cid12delta (deletion, cell growth assay) PMID:37787768
- cid14: cid14delta (deletion, cell growth assay) PMID:37787768
- cig2: cig2delta (deletion, cell growth assay) PMID:37787768
- cis4: cis4delta (deletion, cell growth assay) PMID:37787768
- cit1: cit1delta (deletion, cell growth assay) PMID:37787768
- ckb1: ckb1delta (deletion, cell growth assay) PMID:37787768
- ckb2: ckb2delta (deletion, cell growth assay) PMID:37787768
- cki1: cki1delta (deletion, cell growth assay) PMID:37787768
- cki2 (serine/threonine protein kinase (CK1 family) Cki2): cki2delta (deletion, cell growth assay) PMID:37787768
- ckk2 (calcium/calmodulin-dependent (CaMKK) protein kinase kinase Ckk2/Ppk34): ckk2delta (deletion, cell growth assay) PMID:37787768
- clg1 (cyclin Clg1): clg1delta (deletion, cell growth assay) PMID:37787768
- clp1: clp1delta (deletion, cell growth assay) PMID:37787768
- clr1: clr1delta (deletion, cell growth assay) PMID:37787768
- cnp3: cnp3delta (deletion, cell growth assay) PMID:37787768
- coa2: coa2delta (deletion, cell growth assay) PMID:37787768
- coa3: coa3delta (deletion, cell growth assay) PMID:37787768
- coq11: coq11delta (deletion, cell growth assay) PMID:37787768
- coq12: coq12delta (deletion, cell growth assay) PMID:37787768
- coq4: coq4delta (deletion, cell growth assay) PMID:37787768
- coq5: coq5delta (deletion, cell growth assay) PMID:37787768
- coq6: coq6delta (deletion, cell growth assay) PMID:37787768
- coq7: coq7delta (deletion, cell growth assay) PMID:37787768
- coq8: coq8delta (deletion, cell growth assay) PMID:37787768
- coq9: coq9delta (deletion, cell growth assay) PMID:37787768
- cor1: cor1delta (deletion, cell growth assay) PMID:37787768
- cox16: cox16delta (deletion, cell growth assay) PMID:37787768
- cox17: cox17delta (deletion, cell growth assay) PMID:37787768
- cox19: cox19delta (deletion, cell growth assay) PMID:37787768
- cox4 (cytochrome c oxidase subunit IV): cox4delta (deletion, cell growth assay) PMID:37787768
- cox7: cox7delta (deletion, cell growth assay) PMID:37787768
- cox9: cox9delta (deletion, cell growth assay) PMID:37787768
- cpc2 (40S ribosomal protein RACK1): cpc2delta (deletion, cell growth assay) PMID:37787768
- cph1: cph1delta (deletion, cell growth assay) PMID:37787768
- cpp1: cpp1delta (deletion, cell growth assay) PMID:37787768
- crr1: crr1delta (deletion, cell growth assay) PMID:37787768
- crt10: crt10delta (deletion, cell growth assay) PMID:37787768
- csc1: csc1delta (deletion, cell growth assay) PMID:37787768
- csc3: csc3delta (deletion, cell growth assay) PMID:37787768
- csc4: csc4delta (deletion, cell growth assay) PMID:37787768
- csi1: csi1delta (deletion, cell growth assay) PMID:37787768
- csi2: csi2delta (deletion, cell growth assay) PMID:37787768
- csk1: csk1delta (deletion, cell growth assay) PMID:37787768
- csm1: csm1delta (deletion, cell growth assay) PMID:37787768
- csn2: csn2delta (deletion, cell growth assay) PMID:37787768
- csr102: csr102delta (deletion, cell growth assay) PMID:37787768
- css1: css1delta (deletion, cell growth assay) PMID:37787768
- cta5: cta5delta (deletion, cell growth assay) PMID:37787768
- ctf1: ctf1delta (deletion, cell growth assay) PMID:37787768
- ctf8: ctf8delta (deletion, cell growth assay) PMID:37787768
- cti6: cti6delta (deletion, cell growth assay) PMID:37787768
- ctp1 (CtIP family endonuclease): ctp1delta (deletion, cell growth assay) PMID:37787768
- ctr4: ctr4delta (deletion, cell growth assay) PMID:37787768
- ctt1: ctt1delta (deletion, cell growth assay) PMID:37787768
- ctu1: ctu1delta (deletion, cell growth assay) PMID:37787768
- ctu2: ctu2delta (deletion, cell growth assay) PMID:37787768
- cuf1 (Cu-sensing transcription factor Cuf1): cuf1delta (deletion, cell growth assay) PMID:37787768
- cul4: cul4delta (deletion, cell growth assay) PMID:37787768
- cum1: cum1delta (deletion, cell growth assay) PMID:37787768
- cwf12: cwf12delta (deletion, cell growth assay) PMID:37787768
- cwf14: cwf14delta (deletion, cell growth assay) PMID:37787768
- cwf19 (protein Cwf19): cwf19delta (deletion, cell growth assay) PMID:37787768
- cwf21: cwf21delta (deletion, cell growth assay) PMID:37787768
- cwf29 (RNA-binding protein Cwf29): cwf29delta (deletion, cell growth assay) PMID:37787768
- cyp1: cyp1delta (deletion, cell growth assay) PMID:37787768
- cyp8: cyp8delta (deletion, cell growth assay) PMID:37787768
- cyp9: cyp9delta (deletion, cell growth assay) PMID:37787768
- cyr1: cyr1delta (deletion, cell growth assay) PMID:37787768
- cys11: cys11delta (deletion, cell growth assay) PMID:37787768
- cys2: cys2delta (deletion, cell growth assay) PMID:37787768
- cyt1: cyt1delta (deletion, cell growth assay) PMID:37787768
- dad1: dad1delta (deletion, cell growth assay) PMID:37787768
- dad2: dad2delta (deletion, cell growth assay) PMID:37787768
- dad3: dad3delta (deletion, cell growth assay) PMID:37787768
- dak1: dak1delta (deletion, cell growth assay) PMID:37787768
- dal1: dal1delta (deletion, cell growth assay) PMID:37787768
- dbl2: dbl2delta (deletion, cell growth assay) PMID:37787768
- dbl5: dbl5delta (deletion, cell growth assay) PMID:37787768
- dbl6: dbl6delta (deletion, cell growth assay) PMID:37787768
- dbp7 (ATP-dependent RNA helicase Dbp7): dbp7delta (deletion, cell growth assay) PMID:37787768
- dbr1: dbr1delta (deletion, cell growth assay) PMID:37787768
- dcc1: dcc1delta (deletion, cell growth assay) PMID:37787768
- dcd1: dcd1delta (deletion, cell growth assay) PMID:37787768
- ddb1 (protein Ddb1): ddb1delta (deletion, cell growth assay) PMID:37787768
- ddr48: ddr48delta (deletion, cell growth assay) PMID:37787768
- deg1: deg1delta (deletion, cell growth assay) PMID:37787768
- dep1: dep1delta (deletion, cell growth assay) PMID:37787768
- dfg502: dfg502delta (deletion, cell growth assay) PMID:37787768
- dhd1: dhd1delta (deletion, cell growth assay) PMID:37787768
- dhm1: dhm1delta (deletion, cell growth assay) PMID:37787768
- dhm2: dhm2delta (deletion, cell growth assay) PMID:37787768
- dhx29 (ATP-dependent RNA/DNA helicase): dhx29delta (deletion, cell growth assay) PMID:37787768
- dia4: dia4delta (deletion, cell growth assay) PMID:37787768
- did2 (ESCRT III complex subunit Did2): did2delta (deletion, cell growth assay) PMID:37787768
- did4: did4delta (deletion, cell growth assay) PMID:37787768
- dip1: dip1delta (deletion, cell growth assay) PMID:37787768
- dip5: dip5delta (deletion, cell growth assay) PMID:37787768
- dis2: dis2delta (deletion, cell growth assay) PMID:37787768
- dis32 (3'-5'-exoribonuclease Dis32): dis32delta (deletion, cell growth assay) PMID:37787768
- dlp1: dlp1delta (deletion, cell growth assay) PMID:37787768
- dma1: dma1delta (deletion, cell growth assay) PMID:37787768
- dml1: dml1delta (deletion, cell growth assay) PMID:37787768
- dnf2: dnf2delta (deletion, cell growth assay) PMID:37787768
- dnt1: dnt1delta (deletion, cell growth assay) PMID:37787768
- dom34: dom34delta (deletion, cell growth assay) PMID:37787768
- dot2: dot2delta (deletion, cell growth assay) PMID:37787768
- dpc13: dpc13delta (deletion, cell growth assay) PMID:37787768
- dph1: dph1delta (deletion, cell growth assay) PMID:37787768
- dph3: dph3delta (deletion, cell growth assay) PMID:37787768
- dph4: dph4delta (deletion, cell growth assay) PMID:37787768
- dph5: dph5delta (deletion, cell growth assay) PMID:37787768
- dri1: dri1delta (deletion, cell growth assay) PMID:37787768
- dsd1: dsd1delta (deletion, cell growth assay) PMID:37787768
- dsk2: dsk2delta (deletion, cell growth assay) PMID:37787768
- dss1: dss1delta (deletion, cell growth assay) PMID:37787768
- duc1: duc1delta (deletion, cell growth assay) PMID:37787768
- duo1: duo1delta (deletion, cell growth assay) PMID:37787768
- eaf6: eaf6delta (deletion, cell growth assay) PMID:37787768
- eaf7: eaf7delta (deletion, cell growth assay) PMID:37787768
- ear1: ear1delta (deletion, cell growth assay) PMID:37787768
- eca39: eca39delta (deletion, cell growth assay) PMID:37787768
- edc3: edc3delta (deletion, cell growth assay) PMID:37787768
- efc25: efc25delta (deletion, cell growth assay) PMID:37787768
- efm4: efm4delta (deletion, cell growth assay) PMID:37787768
- efr3: efr3delta (deletion, cell growth assay) PMID:37787768
- eft201: eft201delta (deletion, cell growth assay) PMID:37787768
- eft202 (translation elongation factor 2 eft202): eft202delta (deletion, cell growth assay) PMID:37787768
- elf1: elf1delta (deletion, cell growth assay) PMID:37787768
- elg1: elg1delta (deletion, cell growth assay) PMID:37787768
- elp1 (elongator subunit Iki3): elp1delta (deletion, cell growth assay) PMID:37787768
- elp2: elp2delta (deletion, cell growth assay) PMID:37787768
- elp3: elp3delta (deletion, cell growth assay) PMID:37787768
- elp4 (elongator complex subunit Elp4): elp4delta (deletion, cell growth assay) PMID:37787768
- elp5: elp5delta (deletion, cell growth assay) PMID:37787768
- emc1: emc1delta (deletion, cell growth assay) PMID:37787768
- emc10: emc10delta (deletion, cell growth assay) PMID:37787768
- emc6: emc6delta (deletion, cell growth assay) PMID:37787768
- emc7: emc7delta (deletion, cell growth assay) PMID:37787768
- eme1: eme1delta (deletion, cell growth assay) PMID:37787768
- emp46: emp43delta (deletion, cell growth assay) PMID:37787768
- emr1: emr1delta (deletion, cell growth assay) PMID:37787768
- eno101: eno101delta (deletion, cell growth assay) PMID:37787768
- ent3: ent3delta (deletion, cell growth assay) PMID:37787768
- eos1: eos1delta (deletion, cell growth assay) PMID:37787768
- epr1: epr1delta (deletion, cell growth assay) PMID:37787768
- erd101: erd101delta (deletion, cell growth assay) PMID:37787768
- erd2 (HDEL receptor): erd2delta (deletion, cell growth assay) PMID:37787768
- erf2: erf2delta (deletion, cell growth assay) PMID:37787768
- erg5 (C-22 sterol desaturase Erg5): erg5delta (deletion, cell growth assay) PMID:37787768
- eri1 (double-strand siRNA ribonuclease Eri1): eri1delta (deletion, cell growth assay) PMID:37787768
- erj5 (DNAJ domain-containing protein Erj5): erj5delta (deletion, cell growth assay) PMID:37787768
- erm1: erm1delta (deletion, cell growth assay) PMID:37787768
- erp2: erp2delta (deletion, cell growth assay) PMID:37787768
- erp5: erp5delta (deletion, cell growth assay) PMID:37787768
- erv14: erv14delta (deletion, cell growth assay) PMID:37787768
- erv29 (cargo receptor protein): erv29delta (deletion, cell growth assay) PMID:37787768
- erv46: erv46delta (deletion, cell growth assay) PMID:37787768
- etf1 (electron transfer flavoprotein alpha subunit): etf1delta (deletion, cell growth assay) PMID:37787768
- etr1: etr1delta (deletion, cell growth assay) PMID:37787768
- exg1: exg1delta (deletion, cell growth assay) PMID:37787768
- exg2: exg2delta (deletion, cell growth assay) PMID:37787768
- exo70: exo70delta (deletion, cell growth assay) PMID:37787768
- fab1: fab1delta (deletion, cell growth assay) PMID:37787768
- fbh1: fbh1delta (deletion, cell growth assay) PMID:37787768
- fep1: fep1delta (deletion, cell growth assay) PMID:37787768
- fft3: fft3delta (deletion, cell growth assay) PMID:37787768
- fhn1: fhn1delta (deletion, cell growth assay) PMID:37787768
- fic1: fic1delta (deletion, cell growth assay) PMID:37787768
- fig4: fig4delta (deletion, cell growth assay) PMID:37787768
- fil1: fil1delta (deletion, cell growth assay) PMID:37787768
- fim1: fim1delta (deletion, cell growth assay) PMID:37787768
- fio1: fio1delta (deletion, cell growth assay) PMID:37787768
- fip1: fip1delta (deletion, cell growth assay) PMID:37787768
- fit1: fit1delta (deletion, cell growth assay) PMID:37787768
- fkh1: fkh1delta (deletion, cell growth assay) PMID:37787768
- fkh2: fkh2delta (deletion, cell growth assay) PMID:37787768
- flx1: flx1delta (deletion, cell growth assay) PMID:37787768
- fma1: fma1delta (deletion, cell growth assay) PMID:37787768
- for3: for3delta (deletion, cell growth assay) PMID:37787768
- fpb26: fbp26delta (deletion, cell growth assay) PMID:37787768
- fra2: fra2delta (deletion, cell growth assay) PMID:37787768
- frg1: frg1delta (deletion, cell growth assay) PMID:37787768
- frp1: frp1delta (deletion, cell growth assay) PMID:37787768
- fsf1: fsf1delta (deletion, cell growth assay) PMID:37787768
- fsv1: fsv1delta (deletion, cell growth assay) PMID:37787768
- fta6 (protein Fta6): fta6delta (deletion, cell growth assay) PMID:37787768
- fub2 (PI31 proteasome regulator family protein): fub2delta (deletion, cell growth assay) PMID:37787768
- fzo1: fzo1delta (deletion, cell growth assay) PMID:37787768
- gal1: gal1delta (deletion, cell growth assay) PMID:37787768
- gal10: gal10delta (deletion, cell growth assay) PMID:37787768
- gap1: gap1delta (deletion, cell growth assay) PMID:37787768
- gar2: gar2delta (deletion, cell growth assay) PMID:37787768
- gbs1: gbs1delta (deletion, cell growth assay) PMID:37787768
- gcd1: gcd1delta (deletion, cell growth assay) PMID:37787768
- gcn1: gcn1delta (deletion, cell growth assay) PMID:37787768
- gcn20: gcn20delta (deletion, cell growth assay) PMID:37787768
- gcn3: gcn3delta (deletion, cell growth assay) PMID:37787768
- gcs1: gcs1delta (deletion, cell growth assay) PMID:37787768
- gda1: gda1delta (deletion, cell growth assay) PMID:37787768
- gef1: gef1delta (deletion, cell growth assay) PMID:37787768
- get1: get1delta (deletion, cell growth assay) PMID:37787768
- get2 (GET complex subunit Get2): get2delta (deletion, cell growth assay) PMID:37787768
- get3: get3delta (deletion, cell growth assay) PMID:37787768
- get4: get4delta (deletion, cell growth assay) PMID:37787768
- ggg1: ggg1delta (deletion, cell growth assay) PMID:37787768
- ght8: ght8delta (deletion, cell growth assay) PMID:37787768
- gid1: gid1delta (deletion, cell growth assay) PMID:37787768
- gid10: gid10delta (deletion, cell growth assay) PMID:37787768
- gid2: gid2delta (deletion, cell growth assay) PMID:37787768
- gid5: gid5delta (deletion, cell growth assay) PMID:37787768
- gid7: gid7delta (deletion, cell growth assay) PMID:37787768
- gid8: gid8delta (deletion, cell growth assay) PMID:37787768
- gih35: gih35delta (deletion, cell growth assay) PMID:37787768
- git1: git1delta (deletion, cell growth assay) PMID:37787768
- git3: git3delta (deletion, cell growth assay) PMID:37787768
- glc8: glc8delta (deletion, cell growth assay) PMID:37787768
- gld1: gld1delta (deletion, cell growth assay) PMID:37787768
- glt1: glt1delta (deletion, cell growth assay) PMID:37787768
- gma12 (Golgi alpha-1,2-galactosyltransferase Gma12): gma12delta (deletion, cell growth assay) PMID:37787768
- gmh5: gmh5delta (deletion, cell growth assay) PMID:37787768
- gms1: gms1delta (deletion, cell growth assay) PMID:37787768
- gon7: gon7delta (deletion, cell growth assay) PMID:37787768
- gor1: gor1delta (deletion, cell growth assay) PMID:37787768
- gos1: gos1delta (deletion, cell growth assay) PMID:37787768
- gpa1: gpa1delta (deletion, cell growth assay) PMID:37787768
- gpa2: gpa2delta (deletion, cell growth assay) PMID:37787768
- gpd1: gpd1delta (deletion, cell growth assay) PMID:37787768
- gpd2: gpd2delta (deletion, cell growth assay) PMID:37787768
- gpp74: gpp74delta (deletion, cell growth assay) PMID:37787768
- gpt1: gpt1delta (deletion, cell growth assay) PMID:37787768
- grh1: grh1delta (deletion, cell growth assay) PMID:37787768
- grn1: grn1delta (deletion, cell growth assay) PMID:37787768
- grx3: grx3delta (deletion, cell growth assay) PMID:37787768
- grx5: grx5delta (deletion, cell growth assay) PMID:37787768
- gsf1: gsf1delta (deletion, cell growth assay) PMID:37787768
- gsk31 (serine/threonine protein kinase Gsk31): gsk31delta (deletion, cell growth assay) PMID:37787768
- gto1: gto1delta (deletion, cell growth assay) PMID:37787768
- gtr1 (Gtr1/RagA G protein Gtr1): gtr1delta (deletion, cell growth assay) PMID:37787768
- gyp1: gyp1delta (deletion, cell growth assay) PMID:37787768
- gyp10: gyp10delta (deletion, cell growth assay) PMID:37787768
- gyp2: gyp2delta (deletion, cell growth assay) PMID:37787768
- gyp7: gyp7delta (deletion, cell growth assay) PMID:37787768
- hal3: hal3delta (deletion, cell growth assay) PMID:37787768
- hal4 (serine/threonine protein kinase Hal4): hal4delta (deletion, cell growth assay) PMID:37787768
- ham1: ham1delta (deletion, cell growth assay) PMID:37787768
- hap2 (Ino80 complex subunit): hap2delta (deletion, cell growth assay) PMID:37787768
- hbs1: hbs1delta (deletion, cell growth assay) PMID:37787768
- hdd1: hdd1delta (deletion, cell growth assay) PMID:37787768
- hel2: rqt1delta (deletion, cell growth assay) PMID:37787768
- hem12: hem12delta (deletion, cell growth assay) PMID:37787768
- hem14: hem14delta (deletion, cell growth assay) PMID:37787768
- hhp1: hhp1delta (deletion, cell growth assay) PMID:37787768
- hhp2: hhp2delta (deletion, cell growth assay) PMID:37787768
- hht1: hht1delta (deletion, cell growth assay) PMID:37787768
- hip3: hip3delta (deletion, cell growth assay) PMID:37787768
- hip4: hip4delta (deletion, cell growth assay) PMID:37787768
- his1: his1delta (deletion, cell growth assay) PMID:37787768
- his2: his2delta (deletion, cell growth assay) PMID:37787768
- his3: his3delta (deletion, cell growth assay) PMID:37787768
- his5: his5delta (deletion, cell growth assay) PMID:37787768
- his6: his6delta (deletion, cell growth assay) PMID:37787768
- hit1: hit1delta (deletion, cell growth assay) PMID:37787768
- hmt2: hmt2delta (deletion, cell growth assay) PMID:37787768
- hob3: hob3delta (deletion, cell growth assay) PMID:37787768
- hom6: hom6delta (deletion, cell growth assay) PMID:37787768
- hos2: hos2delta (deletion, cell growth assay) PMID:37787768
- hot13: hot13delta (deletion, cell growth assay) PMID:37787768
- hpz1: hpz1delta (deletion, cell growth assay) PMID:37787768
- hpz2: hpz2delta (deletion, cell growth assay) PMID:37787768
- hrp1: hrp1delta (deletion, cell growth assay) PMID:37787768
- hrr1: hrr1delta (deletion, cell growth assay) PMID:37787768
- hse1 (ESCRT-0 subunit protein HSE1): hse1delta (deletion, cell growth assay) PMID:37787768
- hsp3101: hsp3101delta (deletion, cell growth assay) PMID:37787768
- hst2: hst2delta (deletion, cell growth assay) PMID:37787768
- hst4: hst4delta (deletion, cell growth assay) PMID:37787768
- hus5: hus5delta (deletion, cell growth assay) PMID:37787768
- hut1: hut1delta (deletion, cell growth assay) PMID:37787768
- idh1: idh1delta (deletion, cell growth assay) PMID:37787768
- iec3: iec3delta (deletion, cell growth assay) PMID:37787768
- iec5: iec5delta (deletion, cell growth assay) PMID:37787768
- ies4: ies4delta (deletion, cell growth assay) PMID:37787768
- ies6: ies6delta (deletion, cell growth assay) PMID:37787768
- ifh1: crf1delta (deletion, cell growth assay) PMID:37787768
- igo1: igo1delta (deletion, cell growth assay) PMID:37787768
- ilv3: ilv3delta (deletion, cell growth assay) PMID:37787768
- ilv5: ilv5delta (deletion, cell growth assay) PMID:37787768
- imp1 (importin alpha family nuclear import signal receptor adaptor Imp1): imp1delta (deletion, cell growth assay) PMID:37787768
- imp2: imp2delta (deletion, cell growth assay) PMID:37787768
- ina22: ina22delta (deletion, cell growth assay) PMID:37787768
- inh1: inh1delta (deletion, cell growth assay) PMID:37787768
- inp53: inp53delta (deletion, cell growth assay) PMID:37787768
- int6: int6delta (deletion, cell growth assay) PMID:37787768
- iph1: iph1delta (deletion, cell growth assay) PMID:37787768
- ipk1: ipk1delta (deletion, cell growth assay) PMID:37787768
- iqw1: iqw1delta (deletion, cell growth assay) PMID:37787768
- irc6: irc6delta (deletion, cell growth assay) PMID:37787768
- irs4: irs4delta (deletion, cell growth assay) PMID:37787768
- isp3 (protein isp3): isp3delta (deletion, cell growth assay) PMID:37787768
- isp5: isp5delta (deletion, cell growth assay) PMID:37787768
- iss10: iss10delta (deletion, cell growth assay) PMID:37787768
- isu1: isu1delta (deletion, cell growth assay) PMID:37787768
- itt1 (ubiquitin-protein ligase E3): itt1delta (deletion, cell growth assay) PMID:37787768
- ivn1 (aminophospholipid translocase regulatory protein Ivn1): ivn1delta (deletion, cell growth assay) PMID:37787768
- izh3: izh3delta (deletion, cell growth assay) PMID:37787768
- jac1: jac1delta (deletion, cell growth assay) PMID:37787768
- kap111: kap111delta (deletion, cell growth assay) PMID:37787768
- kap113: kap113delta (deletion, cell growth assay) PMID:37787768
- ker1: ker1delta (deletion, cell growth assay) PMID:37787768
- kgd1: kgd1delta (deletion, cell growth assay) PMID:37787768
- kgd2: kgd2delta (deletion, cell growth assay) PMID:37787768
- kha1: kha1delta (deletion, cell growth assay) PMID:37787768
- klp5: klp5delta (deletion, cell growth assay) PMID:37787768
- knh2: knh2delta (deletion, cell growth assay) PMID:37787768
- knh4: knh4delta (deletion, cell growth assay) PMID:37787768
- knk1: knk1delta (deletion, cell growth assay) PMID:37787768
- kpa1: kpa1delta (deletion, cell growth assay) PMID:37787768
- kri1 (krr family protein): kri1delta (deletion, cell growth assay) PMID:37787768
- ksp1: ksp1delta (deletion, cell growth assay) PMID:37787768
- kti12: kti12delta (deletion, cell growth assay) PMID:37787768
- laf2: laf2delta (deletion, cell growth assay) PMID:37787768
- lat1: lat1delta (deletion, cell growth assay) PMID:37787768
